Organism: Caenorhabditis elegans
Source: WormEnrichr library Gene Interaction Hubs BioGRID 2018
Set type: interaction partners of the named gene

Genes (10):
bar-1, daf-2, egl-15, glp-1, let-23, let-60, let-756, sem-5, sma-6, sos-1

Set: pal-1
